Gene list: GOBP_PERICENTRIC_HETEROCHROMATIN_FORMATION
Species: Homo sapiens
Database: MSigDB 2026.2.Hs, GO biological process
Description: pericentric heterochromatin formation
Exact source: GO:0031508

Members (6):
SIRT6, G2E3, SUV39H2, CENPV, SUV39H1, HELLS
